Organism: Homo sapiens
Source: GenCC gene-disease validity submissions

Genes (1):
- POMGNT2 (protein O-linked mannose N-acetylglucosaminyltransferase 2 (beta 1,4-)): moderate (autosomal recessive, Ambry Genetics); strong (autosomal recessive, Genomics England PanelApp); strong (autosomal recessive, Labcorp Genetics (formerly Invitae)) PMID:2606116 PMID:22958903; definitive (autosomal recessive, G2P) PMID:22958903 PMID:27066570

Disease: muscular dystrophy-dystroglycanopathy (congenital with brain and eye anomalies), type a, 8
Identifier: MONDO:0013904
